supernumerary incisors
Rattus norvegicus, Rat Genome Database, Mammalian Phenotype annotations

more than the usual number of incisors, normally consisting of two pairs, top and bottom, of the long teeth that are the most anterior and prominent in the jaw

Identifier: MP:0006369
Synonyms: increased incisor number
Parent terms: is a supernumerary teeth; is a abnormal incisor morphology

Genes whose perturbation gives this phenotype (1):
- Pax6 (paired box 6): PMID:16795023
